connective tissue disease
Xenopus tropicalis, Alliance of Genome Resources disease annotations

A musculoskeletal system disease that affects tissues such as skin, tendons, and cartilage.

Identifier: DOID:65
Synonyms: connective tissue diseases; connective tissue disorder; disorder of connective tissue
Parent terms: is a musculoskeletal system disease; is a Skin and Connective Tissue Diseases
Child terms with annotated genes: cutaneous lupus erythematosus (11); arterial tortuosity syndrome (3); autoimmune disease of skin and connective tissue (148); BCARD syndrome (1); bone disease (1436); Stickler syndrome (4); hyaline fibromatosis syndrome (1); dermatomyositis (43); Osteopoikilosis (2); cartilage disease (242); fibrodysplasia ossificans progressiva (8); rheumatic disease (425); synovitis (3); pseudoxanthoma elasticum (14); interstitial lung disease (254); mucinoses (19); cutis laxa (16); cellulitis (7); Noonan syndrome (30); dental pulp disease (8); lipodystrophy (30); bullous skin disease (82); collagen disease (229); Peyronie's disease (1); Connective Tissue Neoplasms (403); systemic lupus erythematosus (155); homocystinuria (11)
Further genes annotated only to more specific terms: 1820
Evidence codes: IEA electronic annotation

Associated genes (13):
- eln1 (tropoelastin 1): marker via orthology, IEA based on ELN (Hsa)
- emilin1 (elastin microfibril interfacer 1): implicated via orthology, IEA based on EMILIN1 (Hsa)
- ipo8 (importin 8): implicated via orthology, IEA based on IPO8 (Hsa)
- LOC108647649 (fibrillin-1-like): implicated via orthology, IEA based on fbn-1 (Cel)
- LOC116408745 (cell wall protein DAN4-like): implicated via orthology, IEA based on fbn-1 (Cel)
- piezo2 (piezo-type mechanosensitive ion channel component 2): implicated via orthology, IEA based on PIEZO2 (Hsa)
- prkar1a (protein kinase cAMP-dependent type I regulatory subunit alpha): implicated via orthology, IEA based on PRKAR1A (Hsa)
- snrpa (small nuclear ribonucleoprotein polypeptide A): implicated via orthology, IEA based on SNRPA (Hsa)
- snrpb2 (small nuclear ribonucleoprotein polypeptide B): implicated via orthology, IEA based on SNRPB2 (Hsa)
- snrpc (small nuclear ribonucleoprotein polypeptide C): implicated via orthology, IEA based on SNRPC (Hsa)
- snrpd1 (small nuclear ribonucleoprotein D1 polypeptide): implicated via orthology, IEA based on SNRPD1 (Hsa)
- tf (transferrin): marker via orthology, IEA based on LTF (Hsa)
- tgfb1 (transforming growth factor beta 1): marker via orthology, IEA based on TGFB1 (Hsa)
